GO term: outer dense plaque of desmosome
Species: Sus scrofa
Database: Gene Ontology annotations
Description: The desmosomal part containing plakoglobins, plakophilins, the N-termini of desmoplakins, as well as the cytoplasmic tails of the desmosomal cadherins, which together attach the plaque to the plasma membrane.
Identifier: GO:0090636
Parent terms: is a cellular anatomical structure; part of desmosome
Aspect: cellular component
Evidence codes: ISS sequence or structural similarity

Genes annotated directly (1):
- VCL (vinculin): located in, ISS
